SP4 (Sp4 transcription factor) (part 5 of 5)
Homo sapiens, GTRD 20.06

Method: at least one ChIP-seq meta-cluster of the factor in the promoter, -1000 to +100 bp from the transcription start site

Bound genes, continued:
SETMAR, SETX, SEZ6, SEZ6L, SEZ6L2, SF1, SF3A1, SF3A2, SF3A3, SF3B2, SF3B3, SF3B4, SF3B5, SF3B6, SFI1, SFMBT1, SFN, SFPQ, SFR1, SFRP2, SFRP5, SFT2D1, SFT2D2, SFT2D3, SFTPC,
SFXN2, SFXN3, SFXN4, SFXN5, SGCA, SGCE, SGK1, SGK3, SGMS1, SGMS2, SGO1, SGO2, SGPL1, SGPP2, SGSH, SGSM1, SGSM2, SGSM3, SGTA, SGTB, SH2B1, SH2B3, SH2D3A, SH2D3C, SH2D4A,
SH2D5, SH2D6, SH2D7, SH3BGR, SH3BGRL3, SH3BP1, SH3BP2, SH3BP5, SH3D19, SH3GL1, SH3GL2, SH3GL3, SH3GLB1, SH3GLB2, SH3KBP1, SH3PXD2A, SH3PXD2B, SH3RF1, SH3YL1, SHANK1, SHANK2, SHARPIN, SHB, SHBG, SHC1,
SHC2, SHC4, SHFL, SHISA2, SHISA4, SHISA5, SHISA7, SHISA8, SHISAL2B, SHKBP1, SHLD2, SHMT1, SHMT2, SHOC2, SHOX2, SHPK, SHPRH, SHROOM1, SHTN1, SIAE, SIAH1, SIDT2, SIGIRR, SIGMAR1, SIK2,
SIL1, SIM1, SIM2, SIN3A, SIN3B, SINHCAF, SIPA1, SIPA1L1, SIPA1L3, SIRAL1, SIRAL2, SIRPA, SIRT1, SIRT2, SIRT3, SIRT4, SIRT5, SIRT6, SIRT7, SIVA1, SIX1, SIX2, SIX4, SIX5, SIX6,
SKA1, SKA2, SKAP2, SKI, SKIC2, SKIC8, SKIDA1, SKIL, SKOR1, SKP1, SKP2, SLAIN1, SLAIN2, SLBP, SLC10A3, SLC11A2, SLC12A2, SLC12A2-DT, SLC12A4, SLC12A5, SLC12A5-AS1, SLC12A7, SLC12A8, SLC12A9, SLC12A9-AS1,
SLC13A5, SLC15A4, SLC16A1, SLC16A10, SLC16A11, SLC16A13, SLC16A2, SLC16A3, SLC16A4, SLC16A5, SLC16A6, SLC16A7, SLC16A9, SLC17A5, SLC17A7, SLC17A9, SLC18A3, SLC19A1, SLC19A2, SLC1A2, SLC1A3, SLC1A3-AS1, SLC1A4, SLC1A5, SLC1A6,
SLC20A1, SLC20A2, SLC22A11, SLC22A15, SLC22A23, SLC22A31, SLC22A4, SLC22A5, SLC23A2, SLC24A1, SLC24A3, SLC24A4, SLC25A1, SLC25A10, SLC25A11, SLC25A12, SLC25A14, SLC25A15, SLC25A16, SLC25A17, SLC25A19, SLC25A20, SLC25A22, SLC25A23, SLC25A25,
SLC25A26, SLC25A27, SLC25A28, SLC25A29, SLC25A3, SLC25A30, SLC25A32, SLC25A33, SLC25A35, SLC25A36, SLC25A37, SLC25A39, SLC25A4, SLC25A40, SLC25A42, SLC25A44, SLC25A45, SLC25A5, SLC25A5-AS1, SLC25A6, SLC26A11, SLC26A2, SLC26A6, SLC27A1, SLC27A2,
SLC27A3, SLC27A4, SLC27A5, SLC27A6, SLC28A2-AS1, SLC29A1, SLC29A2, SLC29A4, SLC2A1, SLC2A1-DT, SLC2A10, SLC2A11, SLC2A12, SLC2A13, SLC2A3, SLC2A4, SLC2A4RG, SLC2A6, SLC2A8, SLC2A9, SLC30A1, SLC30A10, SLC30A3, SLC30A5, SLC30A7,
SLC31A1, SLC32A1, SLC33A1, SLC33A2, SLC34A3, SLC35A1, SLC35A3, SLC35A4, SLC35A5, SLC35B1, SLC35B2, SLC35B4, SLC35C1, SLC35D1, SLC35D4, SLC35E1, SLC35E2B, SLC35E3, SLC35E4, SLC35F1, SLC35F2, SLC35F3, SLC35F5, SLC35F6, SLC35G2,
SLC35H1, SLC36A1, SLC36A4, SLC37A1, SLC37A3, SLC37A4, SLC38A1, SLC38A10, SLC38A12, SLC38A2, SLC38A4-AS1, SLC38A6, SLC38A7, SLC38A8, SLC38A9, SLC39A1, SLC39A10, SLC39A11, SLC39A13, SLC39A14, SLC39A2, SLC39A3, SLC39A4, SLC39A5, SLC39A6,
SLC39A7, SLC39A8, SLC3A2, SLC41A1, SLC41A2, SLC41A3, SLC41A3-AS1, SLC43A1, SLC43A2, SLC44A1, SLC44A2, SLC44A3, SLC44A3-AS1, SLC45A3, SLC45A4, SLC46A1, SLC46A3, SLC47A2, SLC48A1, SLC49A4, SLC4A1, SLC4A11, SLC4A1AP, SLC4A2, SLC4A3,
SLC4A7, SLC4A8, SLC4A8-AS1, SLC50A1, SLC52A1, SLC52A2, SLC5A2, SLC5A3, SLC5A4-AS1, SLC5A5, SLC5A6, SLC60A1, SLC60A2, SLC60A2-DT, SLC61A1, SLC66A1, SLC66A1LP, SLC66A2, SLC66A3, SLC67A1, SLC68A1, SLC6A1, SLC6A12, SLC6A13, SLC6A15,
SLC6A17, SLC6A6, SLC6A8, SLC6A9, SLC71A1, SLC71A2, SLC71A3P, SLC75A1, SLC7A1, SLC7A2, SLC7A5, SLC7A5P1, SLC7A6, SLC7A6OS, SLC7A7, SLC7A8, SLC8A2, SLC8B1, SLC9A1, SLC9A2, SLC9A3-OT1, SLC9A5, SLC9A6, SLC9A7, SLC9B1,
SLC9D1, SLCO2A1, SLCO3A1, SLCO4A1, SLCO4C1, SLF2, SLFN11, SLFN13, SLFN5, SLIT1, SLK, SLTM, SLU7, SLX4, SLX4IP, SLX9, SMAD1, SMAD2, SMAD3, SMAD4, SMAD5, SMAD6, SMAD7, SMAGP, SMAP1,
SMAP2, SMARCA2, SMARCA4, SMARCAL1, SMARCB1, SMARCC1, SMARCC2, SMARCD1, SMARCD2, SMARCD3, SMARCE1, SMC1A, SMC2, SMC3, SMC4, SMC5, SMC6, SMCHD1, SMCR8, SMDT1, SMG1, SMG1P1, SMG1P3, SMG1P5, SMG5,
SMG6, SMG7, SMG7-AS1, SMG8, SMG9, SMIM1, SMIM10L2A, SMIM10L2B, SMIM12, SMIM13, SMIM14, SMIM14-DT, SMIM15, SMIM19, SMIM2-AS1, SMIM20, SMIM24, SMIM26, SMIM29, SMIM30, SMIM7, SMKR1, SMNDC1, SMO, SMOC1,
SMOC2, SMOX, SMPD1, SMPD2, SMPD3, SMPD4, SMPD4BP, SMPDL3B, SMS, SMTN, SMTNL2, SMU1, SMURF2, SMYD4, SMYD5, SNAI1, SNAI3, SNAI3-AS1, SNAP23, SNAP25, SNAP25-AS1, SNAP29, SNAP47, SNAP91, SNAPC2,
SNAPC3, SNAPC5, SNAPIN, SNCA, SNCAIP, SNCAIP-AS3, SNCB, SNCG, SND1, SNED1, SNF8, SNHG1, SNHG10, SNHG11, SNHG12, SNHG15, SNHG19, SNHG20, SNHG21, SNHG25, SNHG26, SNHG29, SNHG3, SNHG31, SNHG32,
SNHG33, SNHG4, SNHG5, SNHG7, SNHG8, SNIP1, SNN, SNORA13, SNORA14B, SNORA16A, SNORA21, SNORA24, SNORA24B, SNORA26, SNORA48, SNORA50C, SNORA57, SNORA73A, SNORA73B, SNORA78, SNORD101, SNORD104, SNORD118, SNORD12C, SNORD15A,
SNORD25, SNORD26, SNORD27, SNORD42B, SNORD43, SNORD45C, SNORD46, SNORD48, SNORD54, SNORD55, SNORD58B, SNORD59A, SNORD60, SNORD84, SNRNP200, SNRNP25, SNRNP27, SNRNP35, SNRNP40, SNRNP48, SNRNP70, SNRPA, SNRPA1, SNRPA1-DT, SNRPB,
SNRPB2, SNRPC, SNRPD1, SNRPD2, SNRPD3, SNRPE, SNRPN, SNTA1, SNTB2, SNTG2, SNTG2-AS1, SNU13, SNUPN, SNURF, SNX1, SNX10-AS1, SNX11, SNX12, SNX13, SNX15, SNX17, SNX18, SNX19, SNX2, SNX21,
SNX22, SNX24, SNX25, SNX27, SNX29, SNX3, SNX30, SNX30-DT, SNX31, SNX32, SNX33, SNX5, SNX6, SNX7, SNX8, SOAT1, SOBP, SOCS1, SOCS2, SOCS2-AS1, SOCS3, SOCS3-DT, SOCS5, SOCS6, SOCS7,
SOD1, SOD2, SON, SORBS1, SORBS3, SORD, SORT1, SOS1, SOS2, SOST, SOWAHA, SOWAHB, SOWAHC, SOWAHD, SOX10, SOX13, SOX18, SOX2, SOX2-OT, SOX21, SOX21-AS1, SOX6, SOX7, SOX8, SOX9,
SOX9-AS1, SP1, SP110, SP2, SP3, SP4, SP5, SP6, SP8, SPA17, SPACA5, SPACA6, SPACA9, SPAG1, SPAG16, SPAG17, SPAG4, SPAG5, SPAG7, SPAG8, SPAG9, SPARC, SPAST, SPATA1, SPATA13,
SPATA20, SPATA24, SPATA2L, SPATA31J1, SPATA4, SPATA6, SPATA7, SPATC1L, SPATS2, SPATS2L, SPC24, SPC25, SPCS1, SPCS2, SPCS3, SPDL1, SPECC1, SPECC1-DT, SPECC1L, SPECC1L-ADORA2A, SPEG, SPESP1, SPG11, SPG21, SPHK1,
SPHK2, SPIDR, SPIN1, SPIN2B, SPIN3, SPIN4, SPINDOC, SPINK9, SPINT1, SPINT2, SPIRE1, SPIRE2, SPMAP2L, SPMIP4, SPMIP6, SPMIP8, SPNS1, SPNS2, SPOCD1, SPON1, SPOP, SPOPL, SPOUT1, SPPL2A, SPPL2B,
SPPL3, SPR, SPRED1, SPRED2, SPRED3, SPRING1, SPRTN, SPRY1, SPRY2, SPRY3, SPRY4, SPRYD3, SPRYD4, SPRYD7, SPSB1, SPSB3, SPSB4, SPTAN1, SPTB, SPTBN1, SPTBN4, SPTLC1, SPTLC2, SPTSSA, SPTSSB,
SPTY2D1, SQLE, SQLE-DT, SQOR, SQSTM1, SRA1, SRBD1, SRC, SRCAP, SRCIN1, SRD5A1, SRD5A3, SREBF1, SREBF2, SREK1, SRF, SRFBP1, SRGAP1, SRGAP2, SRGAP2B, SRGAP2C, SRGAP3, SRI, SRL, SRM,
SRMS, SRP14, SRP14-DT, SRP19, SRP68, SRP72, SRP9, SRPK1, SRPK2, SRPRA, SRPX, SRR, SRRD, SRRM1, SRRM2, SRRM2-AS1, SRRM3, SRRM5, SRRT, SRSF1, SRSF11, SRSF2, SRSF3, SRSF4, SRSF5,
SRSF6, SRSF7, SRXN1, SS18, SS18L1, SS18L2, SSBP1, SSBP2, SSBP3, SSBP4, SSC4D, SSH1, SSH2, SSH3, SSNA1, SSR1, SSR3, SSR4, SSTR2, SSTR5, SSTR5-AS1, SSU72, SSU72-AS1, SSX2IP, ST13,
ST14, ST20, ST20-MTHFS, ST3GAL1, ST3GAL2, ST3GAL3, ST3GAL4, ST3GAL5, ST3GAL6, ST6GAL1, ST6GAL2, ST6GALNAC2, ST6GALNAC3, ST6GALNAC4, ST6GALNAC6, ST8SIA2, ST8SIA4, STAC, STAC2, STAG1, STAG1-DT, STAG2, STAG3, STAG3L3, STAG3L4,
STAG3L5P, STAM, STAM-DT, STAM2, STAMBP, STAMBPL1, STAP2, STARD10, STARD13, STARD3, STARD4, STARD5, STARD6, STARD7, STARD8, STARD9, STAT1, STAT2, STAT3, STAT6, STAU1, STAU2, STC2, STEAP1, STEAP2,
STEAP2-AS1, STEAP3, STEEP1, STIL, STIM1, STIM2, STIM2-AS1, STIMATE, STIMATE-MUSTN1, STING1, STIP1, STK10, STK11, STK11IP, STK17A, STK24, STK25, STK26, STK3, STK32A, STK32B, STK32C, STK33, STK35, STK36,
STK38L, STK4, STK4-DT, STK40, STKLD1, STMN1, STMN3, STMP1, STN1, STOM, STOML1, STOML2, STON1, STON2, STOX1, STOX2, STPG1, STPG2, STRA6, STRADA, STRADB, STRBP, STRIP2, STRN3, STRN4,
STT3A, STT3A-AS1, STT3B, STUB1, STUB1-DT, STUM, STX10, STX11, STX12, STX16, STX16-NPEPL1, STX17, STX18, STX18-AS1, STX1B, STX2, STX3, STX4, STX5, STX5-DT, STX6, STX7, STX8, STXBP1, STXBP2,
STXBP3, STXBP4, STXBP5-AS1, STXBP5L, STYK1, STYX, SUB1, SUCLA2, SUCLA2-AS1, SUCLG1, SUCLG2, SUCLG2-DT, SUCO, SUDS3, SUFU, SUGCT, SUGP2, SUGT1P1, SULF1, SULT1A2, SUMF2, SUMO1, SUMO2, SUN1, SUN2,
SUOX, SUPT16H, SUPT20H, SUPT3H, SUPT4H1, SUPT5H, SUPT7L, SUPV3L1, SURF1, SURF2, SURF4, SURF6, SUSD2, SUSD3, SUSD4, SUSD5, SUV39H1, SUV39H2, SUZ12, SV2A, SV2C, SVBP, SVIL, SVIL-AS1, SVIP,
SVOP, SWAP70, SWI5, SWSAP1, SWT1, SYAP1, SYBU, SYCE1L, SYCE2, SYCE3, SYCN, SYCP2, SYCP2L, SYDE1, SYDE2, SYF2, SYK, SYMPK, SYN2, SYN3, SYNC, SYNCRIP, SYNDIG1, SYNE1, SYNE2,
SYNE3-AS1, SYNGAP1, SYNGR1, SYNGR2, SYNGR3, SYNGR4, SYNJ1, SYNJ2, SYNM, SYNPO, SYNRG, SYP, SYPL1, SYPL2, SYS1, SYS1-DBNDD2, SYT11, SYT12, SYT14, SYT17, SYT2, SYT3, SYT4, SYT5, SYT6,
SYT7, SYT9, SYTL1, SYTL2, SYTL4, SYVN1, SZRD1, SZT2, TAB1, TAB2, TAB3, TAC1, TAC3, TACC2, TACC3, TACO1, TADA1, TADA2A, TADA3, TAF1, TAF10, TAF11, TAF12, TAF15, TAF1B,
TAF1D, TAF2, TAF3, TAF4, TAF4B, TAF5, TAF5L, TAF6, TAF6L, TAF7, TAF8, TAF9, TAF9B, TAFA2, TAFAZZIN, TAGAP-AS1, TAGLN, TAGLN2, TAGLN3, TALDO1, TAMALIN, TAMM41, TANC1, TANGO2, TANGO6,
TAOK1, TAOK2, TAOK3, TAP1, TAPBP, TARBP1, TARBP2, TARDBP, TARS1, TARS2, TARS3, TAS1R1, TASOR, TAT-AS1, TATDN2, TATDN3, TAX1BP1, TAX1BP1-AS1, TAX1BP3, TBC1D1, TBC1D10A, TBC1D10B, TBC1D10C, TBC1D12, TBC1D13,
TBC1D14, TBC1D15, TBC1D16, TBC1D17, TBC1D19, TBC1D2, TBC1D22A, TBC1D22B, TBC1D24, TBC1D25, TBC1D2B, TBC1D31, TBC1D4, TBC1D8, TBC1D8-AS1, TBC1D8B, TBC1D9, TBC1D9B, TBCA, TBCB, TBCC, TBCD, TBCEL, TBCK, TBK1,
TBKBP1, TBL1X, TBL1XR1, TBL2, TBL3, TBP, TBPL1, TBX10, TBX18, TBX2, TBX3, TBX6, TBXA2R, TBXAS1, TBXT, TC2N, TCAF1, TCAIM, TCAP, TCEA1, TCEA2, TCEAL1, TCEAL9, TCEANC, TCEANC2,
TCERG1, TCF12, TCF20, TCF23, TCF24, TCF25, TCF3, TCF4, TCF7, TCF7L1, TCF7L1-IT1, TCF7L2, TCFL5, TCHP, TCIRG1, TCN2, TCOF1, TCP1, TCP11L1, TCP11L2, TCTN1, TCTN2, TCTN3, TDG, TDH,
TDH-AS1, TDP1, TDP2, TDRD3, TDRD7, TDRKH, TDRKH-AS1, TDRP, TEAD1, TEAD2, TEAD3, TEAD4, TEC, TECPR1, TECPR2, TECR, TEDC1, TEDC2, TEDC2-AS1, TEF, TEFM, TEKT2, TEKT3, TELO2, Telomerase-vert,
TEN1, TEN1-CDK3, TENM3, TENM4, TENT2, TENT4A, TENT4B, TENT5A, TENT5B, TENT5C, TENT5C-DT, TEP1, TEPSIN, TERC, TERF1, TERF2, TERT, TESC, TESK1, TESK2, TESMIN, TET1, TET2, TET3, TEX10,
TEX14, TEX2, TEX22, TEX261, TEX38, TEX9, TFAP2A, TFAP2C, TFAP4, TFB1M, TFCP2, TFCP2L1, TFDP1, TFDP2, TFE3, TFEB, TFG, TFIP11, TFIP11-DT, TFPI, TFPI2, TFPT, TFR2, TFRC, TGDS,
TGFA, TGFB1, TGFB1I1, TGFBR1, TGFBR2, TGFBR3, TGFBR3L, TGIF1, TGIF2, TGIF2-RAB5IF, TGM1, TGM2, TGOLN2, TGS1, THAP1, THAP10, THAP11, THAP12, THAP2, THAP3, THAP4, THAP5, THAP6, THAP7, THAP7-AS1,
THAP8, THAP9, THAP9-AS1, THBD, THBS1, THBS3, THBS3-AS1, THBS4, THEM4, THEM6, THEMIS2, THG1L, THNSL1, THOC1, THOC2, THOC3, THOC5, THOC6, THOC7, THOP1, THRA, THRAP3, THRB, THSD1, THSD4,
THSD7A, THUMPD1, THUMPD3, THUMPD3-AS1, THYN1, TIAL1, TIAM1, TIAM1-AS1, TIAM2, TICAM1, TICRR, TIFA, TIGAR, TIGD1, TIGD2, TIGD3, TIGD4, TIGD5, TIGD6, TIGD7, TIMCC, TIMM10, TIMM13, TIMM17B, TIMM21,
TIMM22, TIMM29, TIMM44, TIMM50, TIMM8A, TIMMDC1, TIMP1, TIMP2, TIMP3, TINAGL1, TINCR, TINF2, TIPARP, TIPE1, TIPE3, TIPIN, TIPRL, TIRAP, TJAP1, TJP1, TJP3, TK1, TK2, TKT, TLCD1,
TLCD2, TLCD3A, TLCD3B, TLCD4, TLCD4-RWDD3, TLE1, TLE1-DT, TLE2, TLE3, TLE4, TLE5, TLE6, TLK1, TLK2, TLL2, TLN1, TLN2, TLNRD1, TLR1, TLR5, TLR6, TLX1, TLX1NB, TM2D1, TM2D2,
TM2D3, TM4SF19-AS1, TM7SF2, TM7SF3, TM9SF1, TM9SF2, TM9SF3, TM9SF4, TMA7, TMBIM1, TMBIM6, TMC4, TMC5-AS1, TMC6, TMCC1, TMCC1-DT, TMCC2, TMCC3, TMCO1, TMCO4, TMCO6, TMED1, TMED10, TMED2, TMED4,
TMED5, TMED7, TMED7-TICAM2, TMED9, TMEFF1, TMEFF2, TMEM101, TMEM102, TMEM105, TMEM106C, TMEM107, TMEM11, TMEM11-DT, TMEM116, TMEM117, TMEM120A, TMEM120B, TMEM121, TMEM121B, TMEM123, TMEM123-DT, TMEM126A, TMEM126B, TMEM129, TMEM130,
TMEM131, TMEM131L, TMEM132B, TMEM132E, TMEM134, TMEM135, TMEM138, TMEM141, TMEM143, TMEM144, TMEM145, TMEM147, TMEM147-AS1, TMEM14A, TMEM14B, TMEM14B-DT, TMEM14C, TMEM150A, TMEM151B, TMEM158, TMEM160, TMEM161A, TMEM161B, TMEM161B-DT, TMEM163,
TMEM164, TMEM167A, TMEM167B, TMEM167B-DT, TMEM168, TMEM169, TMEM170A, TMEM170B, TMEM177, TMEM178B, TMEM179, TMEM179B, TMEM18, TMEM18-DT, TMEM181, TMEM183A, TMEM184A, TMEM184B, TMEM184C, TMEM185A, TMEM185B, TMEM186, TMEM187, TMEM191A, TMEM191B,
TMEM191C, TMEM192, TMEM198, TMEM198B, TMEM200A, TMEM200B, TMEM201, TMEM203, TMEM204, TMEM205, TMEM208, TMEM209, TMEM210, TMEM217, TMEM218, TMEM219, TMEM220, TMEM221, TMEM222, TMEM223, TMEM229A, TMEM230, TMEM231, TMEM234, TMEM238,
TMEM242, TMEM245, TMEM248, TMEM25, TMEM250, TMEM253, TMEM254, TMEM255A, TMEM255B, TMEM256, TMEM259, TMEM26, TMEM263, TMEM263-DT, TMEM267, TMEM272, TMEM274P, TMEM278, TMEM30A-DT, TMEM35B, TMEM37, TMEM38A, TMEM41A, TMEM41B, TMEM42,
TMEM43, TMEM44, TMEM45A, TMEM47, TMEM50B, TMEM51, TMEM51-AS1, TMEM52, TMEM53, TMEM59, TMEM59L, TMEM60, TMEM62, TMEM63A, TMEM63B, TMEM63C, TMEM64, TMEM65, TMEM67, TMEM68, TMEM69, TMEM70, TMEM72-AS1, TMEM74, TMEM74B,
TMEM79, TMEM80, TMEM82, TMEM86A, TMEM87A, TMEM87B, TMEM8B, TMEM9, TMEM91, TMEM92, TMEM94, TMEM97, TMEM98, TMEM9B, TMOD3, TMPO, TMPOP2, TMPPE, TMSB10, TMSB15B, TMSB4XP4, TMTC1, TMTC2, TMTC3, TMTC4,
TMUB1, TMUB2, TMX1, TMX2, TMX2-CTNND1, TMX4, TNFAIP1, TNFAIP2, TNFAIP3, TNFAIP8, TNFRSF10A, TNFRSF10A-DT, TNFRSF10B, TNFRSF10D, TNFRSF11A, TNFRSF12A, TNFRSF13C, TNFRSF19, TNFRSF1A, TNFRSF1B, TNFRSF21, TNFRSF4, TNFRSF6B, TNFSF12, TNFSF12-TNFSF13,
TNFSF13, TNFSF9, TNIK, TNIP1, TNIP2, TNK1, TNK2, TNKS, TNKS2, TNKS2-DT, TNNC2, TNNI3, TNNT1, TNNT2, TNPO1, TNPO2, TNPO3, TNRC18, TNRC6A, TNRC6B, TNRC6C, TNS1, TNS2, TNS2-AS1, TNS4,
TNXB, TOB1, TOB1-AS1, TOB2, TOE1, TOGARAM1, TOLLIP-DT, TOM1, TOM1L1, TOM1L2, TOMM20, TOMM34, TOMM40, TOMM40L, TOMM5, TONSL, TOP1, TOP1MT, TOP2A, TOP2B, TOP3A, TOP3B, TOP6BL, TOR1A, TOR1AIP1,
TOR1AIP2, TOR1B, TOR2A, TOR4A, TOX2, TOX4, TP53, TP53BP1, TP53I11, TP53I13, TP53I3, TP53INP2, TP53TG1, TP53TG5, TP73, TPBG, TPBGL, TPCN1, TPCN2, TPD52, TPD52L1, TPD52L2, TPGS1, TPGS2, TPH2,
TPI1, TPI1P2, TPK1, TPM1, TPM2, TPM3, TPM3P9, TPM4, TPMT, TPP1, TPP2, TPPP, TPPP3, TPR, TPRA1, TPRG1L, TPRG1LP1, TPRKB, TPRN, TPSP2, TPST1, TPST2, TPT1, TRA2A, TRA2B,
TRABD, TRABD-AS1, TRABD2B, TRADD, TRAF1, TRAF2, TRAF3IP2, TRAF3IP2-AS1, TRAF4, TRAF7, TRAFD1, TRAIP, TRAK1, TRAK2, TRAM1, TRAM2, TRAM2-AS1, TRAP1, TRAPPC1, TRAPPC10, TRAPPC11, TRAPPC14, TRAPPC2B, TRAPPC2L, TRAPPC3,
TRAPPC4, TRAPPC5, TRAPPC6A, TRAPPC8, TRAPPC9, TRCR1, TRDMT1, TRERF1, TREX2, TRG-AS1, TRGV1, TRGV5P, TRGV7, TRIAP1, TRIB1, TRIB3, TRIM11, TRIM13, TRIM14, TRIM21, TRIM24, TRIM25, TRIM26, TRIM27, TRIM28,
TRIM29, TRIM3, TRIM32, TRIM33, TRIM35, TRIM36, TRIM37, TRIM39, TRIM41, TRIM45, TRIM46, TRIM47, TRIM52, TRIM56, TRIM58, TRIM59, TRIM59-IFT80, TRIM62, TRIM65, TRIM67, TRIM67-AS1, TRIM68, TRIM7, TRIM8, TRIM9,
TRIO, TRIOBP, TRIP10, TRIP12, TRIP13, TRIP4, TRIP6, TRIQK, TRIR, TRMT1, TRMT10B, TRMT10C, TRMT11, TRMT112, TRMT13, TRMT1L, TRMT2A, TRMT44, TRMT5, TRMT6, TRMT61B, TRMT9B, TRMU, TRNAU1AP, TRNP1,
TRNT1, TRO, TROAP, TRPA1, TRPC1, TRPC4, TRPM2, TRPM4, TRPS1, TRPT1, TRPV4, TRRAP, TRUB1, TRUB2, TSACC, TSC1, TSC2, TSC22D1, TSC22D1-AS1, TSC22D2, TSC22D3, TSC22D4, TSEN15, TSEN2, TSEN34,
TSEN54, TSFM, TSG101, TSGA10, TSHZ2, TSHZ3, TSKU, TSKU-AS1, TSLIG1, TSLIG3B, TSLIG3C, TSLP, TSN, TSNARE1, TSNAX, TSNAX-DISC1, TSNAX-DT, TSNAXIP1, TSPAN10, TSPAN11, TSPAN13, TSPAN14, TSPAN15, TSPAN17, TSPAN2,
TSPAN3, TSPAN31, TSPAN32, TSPAN33, TSPAN4, TSPAN5, TSPAN6, TSPAN9, TSPEAR-AS1, TSPYL2, TSR1, TSR3, TSSC4, TSSK3, TSSK6, TST, TSTD1, TSTD2, TTBK2, TTC12, TTC12-DT, TTC13, TTC16, TTC17, TTC19,
TTC21A, TTC21B, TTC23, TTC23L, TTC23L-AS1, TTC27, TTC28, TTC28-AS1, TTC29, TTC3, TTC32, TTC34, TTC36-AS1, TTC38, TTC39A, TTC39A-AS1, TTC39B, TTC39C, TTC4, TTC41P, TTC6, TTC7A, TTC8, TTC9B, TTC9C,
TTF2, TTI1, TTK, TTL, TTLL1, TTLL11, TTLL12, TTLL13, TTLL3, TTLL5, TTLL6, TTLL9, TTYH1, TTYH2, TTYH3, TUB, TUBA1A, TUBA1B, TUBA1C, TUBA3FP, TUBA4A, TUBB, TUBB2A, TUBB2B, TUBB3,
TUBB4A, TUBB4B, TUBD1, TUBG1, TUBG2, TUBGCP2, TUBGCP3, TUBGCP6, TUFM, TUFT1, TUG1, TULP3, TULP4, TUSC1, TUSC2, TUSC3, TUT1, TUT4, TUT7, TVP23B, TVP23C, TVP23C-CDRT4, TWF2, TWF2-DT, TWIST1,
TWIST2, TWSG1, TWSG1-DT, TXLNA, TXLNG, TXN, TXN2, TXNDC11, TXNDC12, TXNDC15, TXNDC16, TXNDC17, TXNDC5, TXNDC9, TXNL1, TXNL4A, TXNL4B, TXNRD1, TXNRD2, TXNRD3, TYK2, TYMS, TYRO3, TYSND1, TYW1,
TYW1B, TYW3, TYW5, TZMP1, U2AF1L4, U2AF2, U47924.2, U73169.1, UACA, UAP1, UAP1L1, UBA1, UBA2, UBA52, UBA6, UBA6-DT, UBAC1, UBAC2-AS1, UBALD1, UBALD2, UBAP1, UBAP1L, UBAP2, UBAP2L, UBASH3B,
UBB, UBC, UBE2A, UBE2B, UBE2C, UBE2D1, UBE2D2, UBE2D3, UBE2D4, UBE2E1, UBE2E2-DT, UBE2E3, UBE2F, UBE2F-SCLY, UBE2G1, UBE2G2, UBE2H, UBE2I, UBE2J1, UBE2J2, UBE2L3, UBE2L5, UBE2L6, UBE2M, UBE2O,
UBE2Q1, UBE2Q2, UBE2Q2P6, UBE2R2, UBE2S, UBE2T, UBE2V1, UBE2V1P4, UBE2V2, UBE2W, UBE2Z, UBE3B, UBE3C, UBE3D, UBE4A, UBE4B, UBFD1, UBIAD1, UBL4A, UBL5, UBL7, UBL7-DT, UBN1, UBOX5, UBP1,
UBQLN1-AS1, UBQLN2, UBQLN4, UBR2, UBR3, UBR4, UBR5, UBR7, UBTD1, UBTD2, UBTF, UBXN1, UBXN2A, UBXN4, UBXN6, UBXN8, UCHL1-DT, UCHL5, UCK1, UCK2, UCKL1, UCP1, UCP2, UEVLD, UFD1,
UFL1, UFM1, UFSP1, UFSP2, UGCG, UGDH, UGDH-AS1, UGGT1, UGGT2, UGP2, UGT3A2, UGT8, UHRF1, UHRF2, UIMC1, ULBP1, ULBP2, ULBP3, ULK1, ULK3, ULK4, UMAD1, UMPS, UNC119, UNC119B,
UNC13A, UNC13B, UNC13D, UNC45A, UNC5A, UNC5B, UNC5B-AS1, UNC5C, UNC5CL, UNC5D, UNC79, UNC80, UNC93B1, UNCX, UNG, UNKL, UNKL-AS1, UPF2, UPF3A, UPF3B, UPK2, UPK3B, UPP1, UPP2, UPRT,
UQCC1, UQCC2, UQCC3, UQCC4, UQCC5, UQCC6, UQCR10, UQCR11, UQCRB, UQCRB-AS1, UQCRC1, UQCRFS1-DT, UQCRH, UQCRQ, URAHP, URB1, URB2, URGCP, URGCP-MRPS24, URI1, URM1, UROD, USB1, USE1, USF1,
USF3, USH1C, USH1G, USO1, USP1, USP11, USP12, USP13, USP14, USP15, USP19, USP2, USP2-AS1, USP20, USP21, USP22, USP24, USP25, USP27X, USP27X-DT, USP28, USP3, USP30, USP31, USP32,
USP33, USP34, USP34-DT, USP35, USP36, USP37, USP38, USP38-DT, USP39, USP4, USP40, USP42, USP43, USP44, USP45, USP46, USP47, USP48, USP49, USP5, USP51, USP53, USP54, USP6NL, USP7,
USP8, USP9X, USPL1, UST, UTF1, UTP11, UTP14A, UTP15, UTP18, UTP20, UTP23, UTP25, UTP3, UTP4, UTP6, UTRN, UTS2B, UVRAG, UVSSA, UXS1, UXT, UXT-AS1, VAC14, VAMP1, VAMP2,
VAMP3, VAMP4, VAMP7, VANGL1, VANGL2, VAPA, VAPB, VARS1, VARS2, VASH2, VASN, VASP, VAT1, VAT1L, VAV1, VAV2, VAV3, VAX2, VBP1, VCAN, VCF1, VCL, VCP, VCPIP1, VCPKMT,
VDAC1, VDAC2, VDAC3, VDR, VEGFA, VEGFB, VEZT, VGF, VGLL2, VGLL3, VGLL4, VHL, VILL, VIM, VIM-AS1, VIPAS39, VIPR1, VIPR2, VIRMA, VIRMA-DT, VKORC1L1, VLDLR, VLDLR-AS1, VMA12, VMA22,
VMAC, VMP1, VOPP1, VPS11, VPS13A, VPS13B, VPS13B-DT, VPS13C, VPS13D, VPS16, VPS18, VPS25, VPS26A, VPS26B, VPS26C, VPS28, VPS29, VPS33A, VPS33B, VPS33B-DT, VPS35, VPS36, VPS37A, VPS37B, VPS37C,
VPS37D, VPS39, VPS45, VPS4A, VPS4B, VPS50, VPS51, VPS52, VPS72, VPS8, VPS9D1, VPS9D1-AS1, VRK1, VRK2, VRK3, VRTN, VSIG10, VSIG10L, VSIR, VSNL1, VSTM2A, VSTM2B, VSTM2B-DT, VSTM2L, VTA1,
VTI1A, VTI1B, VTN, VTRNA1-1, VWA3B, VWA5A, VWA5B2, VWA7, VWA8, VWA8-AS1, WAC, WAPL, WAPL-DT, WARS1, WARS2, WARS2-AS1, WASF1, WASF2, WASF3, WASHC2A, WASHC2C, WASHC2FP, WASHC3, WASHC4, WASHC5,
WASL, WASL-DT, WBP1, WBP11, WBP2, WBP2NL, WBP4, WDCP, WDFY1, WDFY2, WDFY3, WDFY3-AS2, WDR1, WDR11, WDR11-DT, WDR12, WDR13, WDR17, WDR18, WDR19, WDR20, WDR24, WDR25, WDR26, WDR27,
WDR3, WDR31, WDR36, WDR37, WDR38, WDR4, WDR41, WDR43, WDR44, WDR45B, WDR46, WDR47, WDR48, WDR5, WDR53, WDR55, WDR59, WDR6, WDR62, WDR70, WDR73, WDR74, WDR75, WDR76, WDR81,
WDR82, WDR83, WDR83OS, WDR86, WDR86-AS1, WDR87, WDR89, WDR90, WDR91, WDR93, WDSUB1, WDTC1, WEE1, WEE2-AS1, WFDC2, WFDC21P, WFDC3, WFS1, WHAMM, WHR1, WHRN, WIPF1, WIPF2, WIPF3, WIPI1,
WIPI2, WIZ, WLS, WNK1, WNK2, WNK3, WNT1, WNT10A, WNT10B, WNT11, WNT16, WNT2B, WNT4, WNT5A, WNT5A-AS1, WNT5B, WNT6, WNT7B, WNT9A, WNT9B, WRAP53, WRAP73, WRN, WRNIP1, WSB1,
WSB2, WT1, WT1-AS, WTAP, WTIP, WWC1, WWC2, WWC2-AS2, WWOX, WWP1, WWP2, WWTR1, WWTR1-AS1, XAB2, XBP1, XIAP, XIST, XKR6, XKR9, XKRX, XNDC1N, XPC, XPNPEP1, XPNPEP3, XPO1,
XPO6, XPO7, XPR1, XRCC2, XRCC3, XRCC4, XRCC5, XRCC6, XRN1, XRRA1, XTBD1, XXYLT1, XYLB, XYLT1, XYLT2, YAE1, YAE1-DT, YAF2, YAP1, YAP1-DT, YARS1, YBEY, YBX1, YBX2, YDJC,
YEATS2, YES1, YIF1A, YIF1B, YIPF1, YIPF2, YIPF3, YIPF4, YIPF5, YJU2, YJU2B, YKT6, YME1L1, YOD1, YPEL1, YPEL2, YPEL3, YPEL3-DT, YPEL5, YRDC, YTHDC1, YTHDF1, YTHDF2, YWHAB, YWHAE,
YWHAG, YWHAH, YWHAH-AS1, YWHAQ, YWHAZ, YY1, YY1AP1, Y_RNA, Z82244.2, Z85994.1, Z93241.1, Z93930.2, Z94721.1, Z95114.4, Z97205.1, Z98752.4, Z99572.1, Z99774.1, Z99943.1, ZAR1L, ZBED3-AS1, ZBED4, ZBED6, ZBED8, ZBED8L,
ZBTB1, ZBTB10, ZBTB11, ZBTB11-AS1, ZBTB12, ZBTB14, ZBTB18, ZBTB2, ZBTB20, ZBTB21, ZBTB22, ZBTB24, ZBTB25, ZBTB26, ZBTB32, ZBTB34, ZBTB35, ZBTB37, ZBTB4, ZBTB40, ZBTB41, ZBTB42, ZBTB43, ZBTB44, ZBTB44-DT,
ZBTB45, ZBTB48, ZBTB49, ZBTB5, ZBTB7A, ZBTB7B, ZBTB7C, ZBTB8A, ZBTB8B, ZBTB9, ZC2HC1A, ZC2HC1C, ZC3H10, ZC3H11A, ZC3H12A, ZC3H12C, ZC3H13, ZC3H14, ZC3H15, ZC3H18, ZC3H3, ZC3H4, ZC3H6, ZC3H7A, ZC3H7B,
ZC3H8, ZC3HAV1, ZC3HC1, ZCCHC10, ZCCHC12, ZCCHC17, ZCCHC2, ZCCHC24, ZCCHC4, ZCCHC7, ZCCHC8, ZCCHC9, ZCRB1, ZCWPW1, ZDHHC12, ZDHHC13, ZDHHC14, ZDHHC17, ZDHHC18, ZDHHC2, ZDHHC20, ZDHHC21, ZDHHC22, ZDHHC23, ZDHHC24,
ZDHHC3, ZDHHC4, ZDHHC5, ZDHHC6, ZDHHC7, ZDHHC8, ZDHHC8BP, ZDHHC9, ZEB1, ZEB1-AS1, ZER1, ZFAND1, ZFAND2A, ZFAND2A-DT, ZFAND2B, ZFAND3, ZFAND3-DT, ZFAND4, ZFAND5, ZFAND6, ZFAS1, ZFAT, ZFC3H1, ZFHX2, ZFHX3-AS1,
ZFP28, ZFP28-DT, ZFP30, ZFP36, ZFP36L1, ZFP36L2, ZFP41, ZFP62, ZFP64, ZFP69, ZFP69B, ZFP90, ZFPL1, ZFPM1, ZFR2, ZFTA, ZFTRAF1, ZFX-AS1, ZFYVE1, ZFYVE16, ZFYVE19, ZFYVE21, ZFYVE26, ZFYVE27, ZGPAT,
ZGRF1, ZHX1, ZHX1-C8orf76, ZHX3, ZIC2, ZKSCAN2, ZKSCAN2-DT, ZKSCAN3, ZKSCAN5, ZKSCAN7, ZKSCAN8, ZMAT1, ZMAT2, ZMAT5, ZMIZ1, ZMIZ1-AS1, ZMIZ2, ZMPSTE24, ZMYM1, ZMYM2, ZMYM3, ZMYM4, ZMYM5, ZMYM6, ZMYND10,
ZMYND11, ZMYND12, ZMYND15, ZMYND19, ZMYND8, ZNF10, ZNF100, ZNF101, ZNF106, ZNF112, ZNF121, ZNF133, ZNF134, ZNF136, ZNF138, ZNF14, ZNF140, ZNF143, ZNF143-AS1, ZNF146, ZNF148, ZNF155, ZNF16, ZNF160, ZNF165,
ZNF169, ZNF174, ZNF18, ZNF180, ZNF181, ZNF182, ZNF184, ZNF189, ZNF19, ZNF195, ZNF20, ZNF200, ZNF205, ZNF207, ZNF211, ZNF213, ZNF213-AS1, ZNF214, ZNF215, ZNF217, ZNF219, ZNF221, ZNF223, ZNF224, ZNF225,
ZNF225-AS1, ZNF229, ZNF23, ZNF233, ZNF234, ZNF236, ZNF236-DT, ZNF239, ZNF24, ZNF25, ZNF25-DT, ZNF250, ZNF251, ZNF252P, ZNF253, ZNF254, ZNF256, ZNF26, ZNF260, ZNF263, ZNF264, ZNF267, ZNF268, ZNF273, ZNF274,
ZNF276, ZNF277, ZNF280B, ZNF280C, ZNF280D, ZNF281, ZNF282, ZNF283, ZNF284, ZNF285, ZNF286A, ZNF286B, ZNF292, ZNF296, ZNF3, ZNF30, ZNF300, ZNF302, ZNF304, ZNF316, ZNF318, ZNF319, ZNF320, ZNF321P, ZNF322,
ZNF324, ZNF324B, ZNF326, ZNF331, ZNF333, ZNF335, ZNF337, ZNF337-AS1, ZNF33A, ZNF33B, ZNF34, ZNF341, ZNF341-AS1, ZNF343, ZNF345, ZNF354A, ZNF358, ZNF362, ZNF365, ZNF367, ZNF382, ZNF383, ZNF384, ZNF385A, ZNF385C,
ZNF391, ZNF394, ZNF395, ZNF396, ZNF397, ZNF398, ZNF407, ZNF407-AS1, ZNF408, ZNF410, ZNF414, ZNF418, ZNF419, ZNF420, ZNF423, ZNF425, ZNF426, ZNF426-DT, ZNF428, ZNF43, ZNF430, ZNF431, ZNF432, ZNF433, ZNF433-AS1,
ZNF436, ZNF436-AS1, ZNF438, ZNF44, ZNF440, ZNF441, ZNF442, ZNF443, ZNF444, ZNF446, ZNF449, ZNF45, ZNF451, ZNF460, ZNF460-AS1, ZNF461, ZNF462, ZNF467, ZNF470, ZNF470-DT, ZNF471, ZNF473, ZNF473CR, ZNF474, ZNF475,
ZNF48, ZNF480, ZNF486, ZNF487, ZNF488, ZNF490, ZNF491, ZNF493, ZNF497, ZNF500, ZNF501, ZNF503, ZNF503-AS1, ZNF503-AS2, ZNF506, ZNF507, ZNF510, ZNF511, ZNF511-PRAP1, ZNF512, ZNF513, ZNF514, ZNF516, ZNF516-AS1, ZNF517,
ZNF518A, ZNF519, ZNF521, ZNF524, ZNF525, ZNF526, ZNF527, ZNF529, ZNF529-AS1, ZNF536, ZNF540, ZNF542P, ZNF543, ZNF544, ZNF546, ZNF547, ZNF549, ZNF550, ZNF552, ZNF554, ZNF555, ZNF557, ZNF558, ZNF559, ZNF559-ZNF177,
ZNF562, ZNF563, ZNF564, ZNF565, ZNF566, ZNF566-AS1, ZNF567, ZNF568, ZNF569, ZNF56P, ZNF57, ZNF570, ZNF574, ZNF575, ZNF576, ZNF579, ZNF580, ZNF581, ZNF584, ZNF585A, ZNF585B, ZNF589, ZNF592, ZNF593, ZNF593OS,
ZNF594, ZNF594-DT, ZNF596, ZNF598, ZNF599, ZNF600, ZNF605, ZNF607, ZNF608, ZNF609, ZNF610, ZNF611, ZNF613, ZNF616, ZNF622, ZNF623, ZNF625, ZNF626, ZNF627, ZNF628, ZNF629, ZNF630, ZNF638, ZNF639, ZNF641,
ZNF644, ZNF646, ZNF652, ZNF652-AS1, ZNF653, ZNF654, ZNF655, ZNF66, ZNF664, ZNF667, ZNF667-AS1, ZNF668, ZNF669, ZNF670, ZNF670-ZNF695, ZNF672, ZNF677, ZNF678, ZNF681, ZNF682, ZNF687, ZNF687-AS1, ZNF688, ZNF689, ZNF691,
ZNF691-DT, ZNF692, ZNF692-DT, ZNF695, ZNF696, ZNF697, ZNF699, ZNF7, ZNF70, ZNF700, ZNF701, ZNF703, ZNF706, ZNF708, ZNF709, ZNF710, ZNF714, ZNF717, ZNF718, ZNF721, ZNF724, ZNF726, ZNF736, ZNF74, ZNF740,
ZNF747, ZNF747-DT, ZNF749, ZNF75A, ZNF75D, ZNF76, ZNF761, ZNF764, ZNF765, ZNF766, ZNF767P, ZNF768, ZNF77, ZNF770, ZNF771, ZNF775, ZNF775-AS1, ZNF777, ZNF780A, ZNF782, ZNF784, ZNF786, ZNF787, ZNF790, ZNF791,
ZNF792, ZNF793, ZNF793-AS1, ZNF799, ZNF8, ZNF8-DT, ZNF8-ERVK3-1, ZNF800, ZNF804B, ZNF805, ZNF808, ZNF81, ZNF813, ZNF816, ZNF816-ZNF321P, ZNF818P, ZNF821, ZNF823, ZNF826P, ZNF829, ZNF83, ZNF833P, ZNF836, ZNF839, ZNF84,
ZNF84-DT, ZNF841, ZNF845, ZNF85, ZNF860, ZNF865, ZNF875, ZNF876P, ZNF878, ZNF879, ZNF880, ZNF888, ZNF891, ZNF892, ZNF91, ZNF92, ZNF93, ZNFX1, ZNG1A, ZNG1B, ZNG1E, ZNHIT1, ZNHIT2, ZNHIT3, ZNHIT6,
ZNRD2, ZNRF1, ZNRF2, ZNRF3, ZP3, ZPLD2P, ZRANB2, ZRANB2-DT, ZRANB3, ZSCAN1, ZSCAN10, ZSCAN12, ZSCAN16, ZSCAN16-AS1, ZSCAN18, ZSCAN2, ZSCAN20, ZSCAN29, ZSCAN31, ZSCAN32, ZSCAN5A, ZSCAN5A-AS1, ZSCAN9, ZSWIM1, ZSWIM3,
ZSWIM4, ZSWIM6, ZSWIM7, ZSWIM9, ZXDC, ZYG11A, ZYG11B, ZYX, ZZEF1
